# thrombocytopenia-absent radius syndrome

Organism: Homo sapiens
Source: Rat Genome Database disease ontology annotations
Evidence codes: EXP inferred from experiment; IAGP association of genotype and phenotype

A chromosomal deletion syndrome that is characterized by absence of the radius bone and platelet deficiency and bilateral absence of the radii with the presence of both thumbs and generally transient thrombocytopenia (less than 50 platelets/nL) and that has material basis in compound heterozygosity for a rare null mutation involving the RBM8A gene on chromosome 1q12 on 1 allele and 1 of 2 low-frequency noncoding single-nucleotide polymorphisms in RBM8A on the other.

Genes annotated directly (1):
- RBM8A (RNA binding motif protein 8A): EXP from CTD PMID:22366785; IAGP from ClinVar; IAGP from OMIM; 6 more

Identifier: DOID:14699
Synonyms: absent radii and thrombocytopenia; chromosome 1q21.1 deletion syndrome, 200-Kb; radial aplasia-amegakaryocytic thrombocytopenia; radial aplasia-thrombocytopenia syndrome; TAR; TAR syndrome
Parent terms: is a autosomal recessive disease; is a chromosomal deletion syndrome; is a thrombocytopenia; is a Congenital Upper Extremity Deformities
